PMC4890990 F1
Homo sapiens, Enrichr library PFOCR Pathways 2023

Study: PMC4890990
Set type: genes read from a pathway figure of a published paper
Resource: https://pfocr.wikipathways.org/

Genes (14):
- CDK6 (cyclin dependent kinase 6)
- IGF2BP1 (insulin like growth factor 2 mRNA binding protein 1)
- STAU1 (staufen double-stranded RNA binding protein 1)
- DNMT1 (DNA methyltransferase 1)
- ZEB1 (zinc finger E-box binding homeobox 1)
- KLF2 (KLF transcription factor 2)
- E2F3 (E2F transcription factor 3)
- RUNX1 (RUNX family transcription factor 1)
- MTOR (mechanistic target of rapamycin kinase)
- TINCR (TINCR ubiquitin domain containing)
- CALN1 (calneuron 1)
- E2F1 (E2F transcription factor 1)
- BCL2 (BCL2 apoptosis regulator)
- SP1 (Sp1 transcription factor)
